CABP1
Homo sapiens, Harmonizome dataset Pathway Commons Protein-Protein Interactions

calcium binding protein 1. Calcium binding proteins are an important component of calcium mediated cellular signal transduction. This gene encodes a protein that belongs to a subfamily of calcium binding proteins which share similarity to calmodulin. The protein encoded by this gene regulates the gating of voltage-gated calcium ion channels. This protein inhibits calcium-dependent inactivation and supports calcium-dependent facilitation of ion channels containing voltage-dependent L-type calcium channel subunit alpha-1C. This protein also regulates calcium-dependent activity of inositol 1,4,5-triphosphate receptors, P/Q-type voltage-gated calcium channels, and transient receptor potential channel TRPC5. This gene is predominantly expressed in retina and brain. Alternative splicing results in multiple transcript variants encoding disinct isoforms. [provided by RefSeq, Jul 2012] (NCBI Entrez Gene Database, 9478)

Link: http://www.ncbi.nlm.nih.gov/gene/9478
Set type: interacting protein
Association: protein-protein associations from low-throughput or high-throughput protein-protein interaction data
Measurement: association by data aggregation

Genes (10):
- GRK5 (G protein-coupled receptor kinase 5)
- CACNA1C (calcium voltage-gated channel subunit alpha1 C)
- CACNA1A (calcium voltage-gated channel subunit alpha1 A)
- SP1 (Sp1 transcription factor)
- PPP3R1 (protein phosphatase 3 regulatory subunit B, alpha)
- NMT1 (N-myristoyltransferase 1)
- ITPR1 (inositol 1,4,5-trisphosphate receptor type 1)
- FOS (Fos proto-oncogene, AP-1 transcription factor subunit)
- ITPR3 (inositol 1,4,5-trisphosphate receptor type 3)
- CSNK2A2 (casein kinase 2 alpha 2)
